Set: Protein Serine/Threonine Phosphatase Complex (GO:0008287)
Species: Homo sapiens
Database: Enrichr library GO Cellular Component 2026
Set type: genes annotated to a Gene Ontology cellular component
Resource: http://www.geneontology.org/

Genes (25):
ANKRD28, IER5, NKD1, PPP2CA, PPP2CB, PPP2R1A, PPP2R1B, PPP2R2A, PPP2R2B, PPP2R2C, PPP2R2D, PPP2R3A, PPP2R3B, PPP2R5A, PPP2R5B, PPP2R5C, PPP2R5D, PPP2R5E, PPP4R1, PPP4R2, PPP4R3A, PPP4R3B, PPP4R3C, PPP4R4, PTPA
